Organism: Mus musculus
Source: miEAA, miRWalk GO mature

microRNAs (5):
- mmu-miR-122-5p
- mmu-miR-146a-5p
- mmu-miR-15a-5p
- mmu-miR-17-5p
- mmu-miR-324-3p

microRNA set: GO0019882 antigen processing and presentation
